Organism: Homo sapiens
Source: miEAA, GO Annotations indirect mature

microRNAs (140):
hsa-miR-466, hsa-let-7b-3p, hsa-miR-548e-5p, hsa-miR-4789-5p, hsa-miR-4475, hsa-miR-4666a-3p, hsa-miR-4787-3p, hsa-miR-103a-3p, hsa-miR-5589-3p, hsa-miR-26a-1-3p, hsa-miR-215-5p, hsa-miR-9-5p, hsa-miR-2113, hsa-miR-374c-5p, hsa-miR-381-3p, hsa-miR-3924, hsa-miR-548a-3p, hsa-miR-15a-5p, hsa-miR-4640-3p, hsa-miR-7161-5p, hsa-miR-192-5p, hsa-miR-1250-3p, hsa-miR-1185-2-3p, hsa-miR-27a-3p, hsa-miR-6844,
hsa-miR-4789-3p, hsa-miR-6867-5p, hsa-miR-548ap-3p, hsa-miR-574-5p, hsa-miR-26b-5p, hsa-miR-548f-3p, hsa-miR-377-3p, hsa-miR-548g-5p, hsa-miR-3144-3p, hsa-miR-125a-3p, hsa-miR-15b-5p, hsa-miR-4666a-5p, hsa-miR-1297, hsa-miR-670-5p, hsa-miR-5697, hsa-miR-6838-5p, hsa-miR-3973, hsa-miR-6892-5p, hsa-miR-376a-5p, hsa-miR-5582-3p, hsa-miR-548t-5p, hsa-miR-129-5p, hsa-miR-627-3p, hsa-miR-30a-5p, hsa-miR-7151-5p,
hsa-miR-5011-5p, hsa-miR-6507-3p, hsa-miR-548f-5p, hsa-miR-6792-5p, hsa-miR-4528, hsa-miR-196a-5p, hsa-miR-4432, hsa-miR-643, hsa-miR-128-3p, hsa-miR-548u, hsa-miR-4465, hsa-miR-6798-3p, hsa-miR-3927-3p, hsa-miR-4482-3p, hsa-miR-223-5p, hsa-miR-3163, hsa-miR-8064, hsa-miR-297, hsa-miR-27b-3p, hsa-miR-877-5p, hsa-miR-4282, hsa-miR-7159-3p, hsa-miR-95-5p, hsa-miR-376a-2-5p, hsa-miR-330-3p,
hsa-miR-3942-5p, hsa-miR-548n, hsa-miR-548aa, hsa-let-7f-2-3p, hsa-miR-4703-5p, hsa-miR-4431, hsa-let-7f-1-3p, hsa-miR-570-3p, hsa-miR-19a-3p, hsa-miR-148b-3p, hsa-miR-1468-3p, hsa-miR-1258, hsa-miR-548ar-3p, hsa-miR-424-5p, hsa-miR-335-5p, hsa-miR-196b-5p, hsa-miR-548at-5p, hsa-miR-4698, hsa-miR-98-3p, hsa-miR-520g-3p, hsa-miR-888-5p, hsa-miR-125b-5p, hsa-miR-548x-5p, hsa-miR-6831-5p, hsa-miR-4477b,
hsa-miR-3152-3p, hsa-miR-198, hsa-miR-548az-3p, hsa-miR-2681-5p, hsa-let-7a-3p, hsa-miR-1185-1-3p, hsa-miR-567, hsa-miR-33a-3p, hsa-miR-489-3p, hsa-miR-548e-3p, hsa-miR-221-3p, hsa-miR-8485, hsa-miR-520h, hsa-miR-548aw, hsa-miR-26a-5p, hsa-miR-548aj-5p, hsa-miR-1277-5p, hsa-miR-4501, hsa-miR-6716-5p, hsa-miR-3650, hsa-miR-4423-3p, hsa-miR-511-3p, hsa-miR-181a-5p, hsa-miR-675-3p, hsa-miR-300,
hsa-miR-7856-5p, hsa-miR-190a-3p, hsa-miR-8070, hsa-miR-548t-3p, hsa-miR-10a-5p, hsa-miR-33b-5p, hsa-miR-497-5p, hsa-miR-655-3p, hsa-miR-125a-5p, hsa-let-7b-5p, hsa-miR-19b-3p, hsa-miR-195-5p, hsa-miR-548az-5p, hsa-miR-24-3p, hsa-miR-16-5p

microRNA set: hepatocyte differentiation (GO:0070365)
